Organism: Caenorhabditis elegans
Source: Gene Ontology annotations
Aspect: biological process
Evidence codes: IEA electronic annotation

Genes annotated directly (1):
- sqv-1 (UDP-glucuronate decarboxylase): involved in, IEA

GO term: UDP-D-xylose biosynthetic process
The chemical reactions and pathways resulting in the formation of UDP-D-xylose, uridinediphosphoxylose, a substance composed of xylose in glycosidic linkage with uridine diphosphate.
Identifier: GO:0033320
Synonyms: UDP-D-xylose anabolism; UDP-D-xylose biosynthesis; UDP-D-xylose formation; UDP-D-xylose synthesis
Parent terms: is a nucleotide-sugar biosynthetic process; is a UDP-D-xylose metabolic process
